Cell type: Basal cell, Lung
Species: Mus musculus
Database: CellMarker 2.0
Cell Ontology: CL:0000646
Papers: Platform Effects on Regeneration by Pulmonary Basal Cells as Evaluated by Single-Cell RNA Sequencing. Cell reports 2020 (PMID 32209482) | Differentiation of mouse fetal lung alveolar progenitors in serum-free organotypic cultures. eLife 2021 (PMID 34586063)
Tissue: Lung
Condition: normal

Marker genes (3):
- Krt14 (keratin 14): experiment (PMID 32209482)
- Krt5 (keratin 5): experiment (PMID 32209482, 34586063)
- TP63: experiment (PMID 32209482)
